Organism: Sus scrofa
Source: Gene Ontology annotations
Aspect: biological process
Evidence codes: IBA biological aspect of ancestor; IEA electronic annotation

Genes annotated directly (1):
- OTUD5 (OTU deubiquitinase 5): involved in, IBA; IEA

Genes annotated directly: involved in, IEA (4):
TBK1, USP9X, OTUD7B, EP300

GO term: positive regulation of TORC2 signaling
Any process that activates or increases the frequency, rate or extent of TORC2 signaling.
Identifier: GO:1904515
Synonyms: positive regulation of TORC2 signal transduction; up regulation of TORC2 signal transduction; up regulation of TORC2 signaling; up-regulation of TORC2 signal transduction; up-regulation of TORC2 signaling; upregulation of TORC2 signal transduction
Parent terms: is a positive regulation of TOR signaling; is a regulation of TORC2 signaling
Regulates: positively regulates TORC2 signaling
